Kinase: PTK6 (protein tyrosine kinase 6)
Organism: Homo sapiens
Source: KEA3, PhosD.All library
Content: substrates predicted by PhosD

Predicted substrates (568):
NTPCR, MAP3K8, TRAF3, HCK, ARFGEF1, PTPRO, MATK, ZFYVE9, NUP50, ARFGEF2, DOCK8, PPP2R1A, MAP3K14, RCOR1, NXF3, SMAD4, ABL2, ARMC8, AKAP1, RNPC3, PSG9, IL7R, AIRE, FGFR1, CTNND1,
CDK9, FOXP2, XPO1, PAK6, ARHGAP5, HNRNPA2B1, HNRNPK, ZFP36L1, CUL3, PJA2, PHLPP1, NMI, TRIM13, S100A1, RUNX1, SORBS2, LCK, ETS2, PTPN14, CUL4A, DNMT1, ERBB4, DLG5, SRPK1, NSD2,
BAHD1, TP63, SORBS3, VAV1, CEACAM1, PDPK1, FANCL, PRKCQ, BCR, DVL2, SH3GL1, CLK2, PTBP2, PRKD2, GAS7, ERF, CDK7, GAB1, KIT, CSNK1A1, CAMKK1, ERBB3, TRIM33, PIK3R1, HNRNPM,
AKT1, MET, DVL1, CSNK1G2, SHC1, PSPC1, ITK, SH3RF1, NXF1, ARHGAP17, HOXA13, SMG1, NSF, SRSF5, PIAS4, PTPRZ1, RNF14, TGIF1, TP73, PLXNA1, SRC, RFC5, PTPRM, JUP, HNRNPA3,
SH2D3C, NUCB1, TLN1, GAPDH, PLEKHF2, USP9X, ERBB2, TTI1, RANBP2, PRKDC, RPA2, DYRK1B, LMO4, RANBP9, MST1R, TTI2, VPS11, IRAK1, WNK1, FOXO4, MAP3K1, RASA1, RNF123, MTA1, NEDD9,
BPTF, TBK1, RBM7, MCRS1, OSTF1, CLTC, PRKAR1B, CDON, TSC2, RIMS1, STAP1, POU2F1, PTPRF, ARHGEF7, PTPRK, USP16, PKP2, ARID1B, TBC1D1, SUPT6H, STAT3, NUMB, MTOR, EPHA2, LYN,
MCF2L, UBASH3B, WAPL, CSNK2A1, CSNK1D, MARK2, ASAP1, STUB1, JAK2, PDGFRB, PLK1, UXS1, CD2AP, HDAC6, SRSF11, MAPK3, HNRNPU, ARIH2, ZMYND11, STAT1, JAK1, ORC1, TERF2IP, SMARCC1, FLT1,
GATA4, PCBP2, ARHGEF6, ADAR, PECAM1, TBP, CHD4, GRAP2, MAP3K11, RNF10, PSD3, FOXO3, MYO7A, E2F4, KMT2A, PLCG1, MAPK8, SNIP1, KMT2D, FN1, CNOT9, TRIP10, FERMT2, ELK3, GHR,
FOXG1, PREX2, DYRK1A, CDK6, CAMK2G, ING2, PCBP3, CTNNB1, PIK3CA, CTNND2, PLXNB1, ZYX, TARDBP, USP5, PNKP, EP400, NCK1, TES, DOCK1, MAPKAPK2, DLC1, CSF1R, RANBP6, PTPRB, VCP,
TRIM28, RUVBL1, DYNC1H1, HOXA9, HSD11B2, STK4, DNM2, ACTN4, CISH, TRIM62, IRF7, IRF3, CHN2, ZHX1, RNF111, ASAP2, RANBP3, WAS, CHEK1, RIC8A, FUS, IGF2BP1, PTK7, RNF115, SMAD6,
ATAD3B, EWSR1, CTBP2, TTC3, MAP2K4, MTA2, CTTN, RUNX3, SH3GLB1, ETS1, E2F2, RANBP1, NPHP1, PTPN13, GRB10, BMPR2, ASH2L, ABL1, DOCK9, HSF1, TGFB1I1, PRKX, TRIB3, PML, DAB2IP,
SMAD2, MNAT1, DDX1, APC2, JAK3, UHRF2, RIN1, MAPK8IP1, SMARCC2, EPB41L5, MAPK6, DMAP1, LEMD3, IFRD1, SMAD9, ARHGEF2, ANAPC2, RBX1, AP1B1, NEK2, AP3D1, ARRB1, AJUBA, SBK1, PYGO1,
PRKCZ, NONO, MAP3K3, RBMX, SIX3, AFDN, STK3, RAF1, HTT, SRI, BAZ1A, NF2, WASL, HLA-A, IRAK2, RICTOR, PSMD11, PDGFRA, SPTBN1, PABPC1, NCOR2, USP39, SMAD5, KDR, IRS1,
CHD7, COPS3, IGSF8, FHL1, HNRNPA1, LCOR, PA2G4, CAPN11, TEK, ILK, H1-2, ITGB4, RAD51, ACVR1B, PIK3R3, GSK3A, PAK1, CDK4, RBFOX2, DAB2, THAP11, HNF1A, FGR, RAPGEF2, RFC2,
PTPN11, CERT1, DVL3, E2F5, CSNK1E, PTPRG, PRKCA, PREX1, CRK, SFPQ, GATA1, RIGI, MMS19, TERF1, RNF126, RNF11, CIRBP, VCAM1, BMI1, STAT5A, CPSF7, ELAVL1, INSR, TNK2, RPTOR,
ING3, JADE1, PXN, KHDRBS3, GAB2, GRAP, NUAK1, EFS, IL2RB, RAPSN, TNRC6B, BCAR3, RUVBL2, MAP3K7, EZR, SORBS1, ITSN2, MAPK9, MAPK1, XIAP, WNK4, PACSIN2, LDHB, TRRAP, HUWE1,
NUCB2, S100A4, TRAF6, RALY, DAAM1, LATS2, DGKA, PACSIN3, CTBP1, UNKL, RSF1, MDH1, BRAF, ARRB2, SH2D3A, CDK2, U2AF2, ECT2, SNRNP70, DNMT3B, SPEN, IQGAP1, TRIM41, PTPRU, HIPK2,
BOC, GATA2, PTK6, APPL2, PACSIN1, NLK, SH2D2A, RIPK1, PIAS3, CAND1, MLLT10, ARHGAP29, RCN2, TAF3, ORC4, PKN2, L3MBTL3, APBB1, SOCS1, KHDRBS1, PASK, PRKAR1A, RIPK3, WRNIP1, CHD3,
STK39, PTPN6, TGM2, IKBKE, PTK2B, ZEB1, BTK, TRIM26, MUL1, RPS6KB1, SMAD3, EPOR, RFC4, FHL2, TP53, NF1, RYK, SH2B2, KHSRP, STAG1, TRAF2, KPNB1, SH3KBP1, ZEB2, CDK8,
LHX9, FGFR3, SMARCA5, NUCLEOLIN, TRIM21, FOXH1, TFCP2, BCAR1, CUL5, PTPRT, IRF5, LRRK2, NFKB2, STAP2, ZBP1, NUAK2, MDM4, YES1, CDK1, PTK2, CFTR, IGF1R, ARHGAP32, STAT5B, RBM8A,
BRCA1, ARID1A, TBC1D4, PHLPP2, FYN, CRKL, SNRNP200, TNIK, TGFBR2, SMAD1, ROCK1, INPPL1, PRKACB, RBM39, FYB1, TGFBR1, TNS3, MTMR4, PEAK1, MAP3K5, INPP5D, LDHA, EGFR, IL1RAP, PRKACA,
CSK, PTPRJ, PCBP1, FHL3, RNF5, CAMK2A, PKN1, SYK, PRPF40A, GRB2, FOXP1, RELA, ALYREF, RNF2, TNS1, MAPK14, CBL, APC, NFKB1, CUL1, HGS, FES, UBA1, EZH2, SATB1,
RUNX2, KDM1A, NEK6, MATR3, SMAD7, FGFR2, GSK3B, GATAD2B, PROP1, CHUK, APPL1, KHDRBS2, FER, ATR, TRIP6, IKBKB, FOXO1, RIOK3
